GO term: cAMP-dependent protein kinase activity
Species: Macaca mulatta
Database: Gene Ontology annotations
Description: cAMP-dependent catalysis of the reaction: ATP + a protein = ADP + a phosphoprotein.
Identifier: GO:0004691
Synonyms: 3',5' cAMP-dependent protein kinase activity; 3',5'-cAMP-dependent protein kinase activity; adenosine 3',5'-cyclophosphate-dependent protein kinase activity; cAMP-dependent protein kinase, intrinsic catalyst activity; cyclic AMP-dependent protein kinase activity
Parent terms: is a cyclic nucleotide-dependent protein kinase activity
Aspect: molecular function
Evidence codes: IBA biological aspect of ancestor; IEA electronic annotation

Genes annotated directly (4):
- PRKACA (protein kinase cAMP-activated catalytic subunit alpha): enables, IBA; IEA
- PRKACB (protein kinase cAMP-activated catalytic subunit beta): enables, IEA; IBA
- PRKACG (protein kinase cAMP-activated catalytic subunit gamma): enables, IBA; IEA
- PRKX (protein kinase, X-linked): enables, IBA
